Organism: Homo sapiens
Source: ChEA3 tissue library, osteoblast
Content: genes co-expressed with the factor in samples of this tissue

Co-expressed genes (300):
CREBRF, IL6ST, RB1CC1, SWT1, KLHL24, ZBTB44, BTBD8, TCP11L2, TOGARAM1, HECA, JMY, ATM, KANSL1L, ANKRD10, FBXO32, MYCBP2, AMFR, POFUT3, ACAP2, STX17, UVRAG, FBXL4, SLC49A4, INSR, ZNF436,
ABCA6, RHOBTB3, HIPK3, DSEL, BICC1, EXOC4, PCMTD1, DENND4C, ARHGAP12, TRPM7, EVC2, RP11-317B17.4, ZBTB20, SPG11, SLC2A3P2, MKLN1, ZFYVE1, SNX13, ATG14, VPS13C, TMEM135, AKAP13, SAYSD1, SCYL3, FMO5,
CSPG4P11, BLTP1, ELP2, DST, DPYD, ADAM17, DYNC2H1, ZNF808, CCNJP2, IRF2BP2, ATP6V1A, TTC34, TBL1XR1, LPAR6, ZNF717, VPS13D, ABCA1, PTEN, ABCA7, BRWD1, LPIN1, TBCK, FZD5, FBXW7, TUT7,
MLH3, IL7, PSEN1, TRPS1, LRBA, EIF4B, ZNF836, AC000367.1, CLIP4, CDS2, EPS15, HSPD1P11, APPBP2, SMG1P1, ZNF805, H4C8, AP000769.1, SAMTOR, C19orf67, OMG, DMXL1, TAS1R3, BBS12, MARCHF8, DPYSL2,
CEP162, RETREG2, PARD3, H2BC4, CPLANE1, KCND2, TRIM2, BAZ2B, FGGY, MIER1, ZBED6, RNF169, H2AC15, GCSAML, ANKRD36C, KCTD18, NBAS, ANKAR, ATP8A2P2, FBXO38, HERC1, ZSCAN23, RP11-272L13.4, ZBTB43, ANKRD36,
H2BC21, TPST1, DYRK1A, ILF2P1, VPS8, EVI2A, FRS2, FNIP1, RP11-176H8.1, EPN3, ANKRD44, BIRC6, TP53INP1, H2AC7, SLC38A6, RESF1, PAPOLG, VPS50, STON2, RP11-420B22.2, BCAS3, SELENOP, ARIH1, PHB1P2, PNRC1,
TIGD1, RP11-484L7.2, ZNF141, SLC30A7, GGNBP1, SHOC1, ELF2, SNRK, RP11-3K24.3, ZNF460, APOBEC4, ZBTB32, RPL36AP48, DSE, RTL1, STK17B, RP11-157K17.5, GPR22, KIF27, CATSPERT, RNF213, SNX2P2, RP11-410C4.2, HLA-Z, RFTN2,
KCNJ13, RP4-777G9.1, TAS2R9, DNAJC13, H2AC6, JMJD1C, PCNX2, APLF, RAB37, USH2A, ELOBP4, LRRTM2, H4C4, LRIG2, CHCHD4P5, DCDC2B, FBXO25, HLA-DPB2, HSBP1P1, SLC39A9, RP1-34B20.21, RC3H1, RP11-767L7.2, SMG1P3, APOL6,
XRN1, SLC35F5, CTD-2008O4.1, TNRC6B, RP11-277I20.2, RP11-666A8.11, DENND4A, FRRS1, UBR2, PFKFB2, H4C5, H4C2, RLIMP1, ZFYVE9, FAM204CP, OR7E13P, POLR2M, MTRNR2L10, MTRNR2L8, AC005086.3, H2AC20, SNRPGP18, DAOA, PDE4DIP, MTSS1,
RP13-461N9.2, PIK3C3, MTRNR2L1, IPO8P1, H4C16, ZNF780B, RP11-307N16.6, BMS1P22, NFU1P2, RP1-102G20.4, UHRF2P1, AC004945.1, PIKFYVE, TRAPPC2P2, ZNF510, VCPIP1, SLCO4C1, DNAJC19P8, RNF149, AC004076.9, SLC25A47P1, RIMKLBP2, OR7E2P, CYP2T1P, RP11-5N19.3,
RP11-162A12.3, VNN3P, KIAA0825, CERT1, PDXDC2P, CTB-159G17.4, H2AC21, ZNF417, WASHC4, AASDH, KRT18P31, PRR13P1, RIMBP3C, TRAJ5, MTRNR2L12, WDFY3, ENO1P3, EYA1, AC016549.1, RP11-648L3.1, METTL25, CD160, MINDY4, AC074375.1, TNKS,
RP1-261D10.1, MAGI2, TBCAP2, FMO3, HSPE1P26, RPS3AP42, AP000857.2, RP11-687F6.4, SPATA31G1, SNX14, INSIG1, RP11-81B10.2, ZNF652, RP3-453I5.2, PLCG2, ZNF91, STXBP5, RPS4XP5, AC007327.6, MAF, ZNF451, ZSCAN31, PLEKHM3, RP11-274J7.3, PCNAP1

Transcription factor: HBP1 (HMG-box transcription factor 1)
